Organism: Homo sapiens
Source: Enrichr library ARCHS4 TFs Coexp
Set type: genes whose expression correlates most with the named gene across public RNA-seq samples
Resource: http://amp.pharm.mssm.edu/archs4

Genes (299):
ZNF528, CORIN, MTCL3, PBX3, REEP2, ARID4B, MTF2, RGS3, RPL17P45, RP11-379B18.1, RP11-390P2.2, PDRG1, RGMB, RP11-927P21.9, AL022067.1, STMND1, RPL17P17, GZMOP, ZNF726, RP13-512J5.1, MTND2P32, FBXO47, RP11-290L1.4, RP11-1046B16.1, AC011742.3,
RALGPS1, RP11-835E18.4, RP11-83A24.1, ELOCP33, RP11-256K7.1, TMC3, EIF1B, RPL6P29, CHTOP, AC078899.3, MATR3, DYNC1LI1, THAP2, ZNF497, CYP2D8P, DDX5, RPL6P21, ZNF180, SDCCAG8, LIG4, TUBB3, STRADB, ZNF674, PCDHB9, PDE1A,
BP-2171C21.2, CLEC4M, RP11-562I5.1, XXBAC-BPG554J19.2, GSTA4, ZNF235, BEND5, RP1-290F12.3, TRAV19, RPS3AP14, CYB5D2, VEZT, AC069542.1, C19orf73, ZNF542P, PSPH, PCDHB16, CCDC28A-AS1, GDPD4, UBQLN2, DRD5P2, ZNF883, RSL24D1P11, H3P6, CILK1,
GPR39, SLITRK1, SCAMP3, RPSAP20, BORCS8, TSG101, C19orf18, TCF3P1, LGI4, RP11-613M10.8, SLC30A10, SRR, KLHL7, RUNDC1, CTD-2213F21.1, GSX1, RHOXF1, ZNF99, YBX1P4, NT5C3B, ZNF287, DOK5, NKRF, ZNF670, C8orf44,
DLL1, ASCL1, AC016549.1, AKR1D1, PIK3R3, RP11-578O24.2, SPECC1L-ADORA2A, RNF138, RP11-142C4.4, MED29, CTD-3236F5.1, PLA2G12AP1, ST13P11, PNPLA8, CLCA3P, GDF1, SCML2, SEC61A2, MAGED4B, PATE4, TUBA1A, PKMP3, TEX12, RP11-397G5.2, ZBED11,
MAGED1, RP11-307N16.6, PYY2, GTF2B, FCF1P3, RIMKLB, RAB28, FASTKD5, BCL2L2-PABPN1, UBE2G1, LUZP4, SAT1, ZNF221, SLC16A14, ARC, TRAV2, BRINP2, RP11-299J3.6, MPHOSPH9, WDR45BP1, PLAA, SLC9A3P3, ZSCAN26, TRAJ44, ZNF668,
COQ5, THYN1, RP11-378J18.10, GABARAP, IP6K2, ALG6, RP11-793K1.1, EEF1B2P8, RO60, BTF3P8, RPL17P3, RPS3AP30, LEPROTL1, PNMA1, GABRA2, C1GALT1C1L, TUBB2B, RPSAP45, CCN3, SRP9, PRPF38B, SOX3, RPS20P2, HMGB3P24, MAB21L3,
FRA10AC1, UMODL1, RP11-368M16.6, NPNT, ZNF607, TRBV7-5, MLLT11, ZNF195, IGHEP2, RP11-611O2.3, TIMM22, PHF21B, RPS4XP15, CAP2P1, BBS2, GRAMD4P7, ZNF705D, TATDN2P3, TRBV7-7, DAZL, TESK2, CD36, CRMP1, JPT1, EXOC1,
WDR47, RP11-8H2.1, THAP10, DNM1P34, HSPE1P27, GABRR3, ATPAF2, NDUFAF1, RP5-882O7.1, ZNF112, RP11-429A20.2, DUX4L28, PLCD1, WSB1, RNF2P1, FYTTD1, LUC7L, PRAC2, NARF, CATSPER3, RP11-552F3.12, HYKK, ZNF536, RMND1, DPH5,
IFNA20P, ZNF334, ATP6V1G1P7, MTND4LP1, RPS15AP10, RPS26P56, SDHAF4, RPS5, LLNLR-285B5.1, AC012671.2, RP11-402P6.13, ZNF470, EIPR1, ZNF827, OSGEPL1, ZSWIM3, ATAT1, CMAS, CLIC3, MAGEB10, ZNF708, CNOT7, FEZ1, SLC4A1AP, ZNF619,
HTR2B, ZNF772, DPY19L2P1, FNBP1L, LEMD1, TMSB10P2, SPMIP11, SEH1L, HTR3B, CTD-3006G17.2, ZNF627, RP11-114G11.3, XXBAC-BCX360G3.2, LHX8, PHF14, PCDH11X, INA, PRPSAP2, CTC-359D24.3, RMI1, SOBP, FP325331.1, DUX4L18, NDUFAF5, HDAC2,
RP11-141C7.3, SLC25A14P1, MRPS10P1, RIC8B, CEP170, IDH1, RP11-307O1.1, PCMTD1P2, GIN1, TATDN2P1, ZNF226, XXBAC-BPG541D20.6, RP11-794P6.2, RP11-665C16.1, RP11-533K9.3, EDC3, RAB28P1, ERCC6L2, COPS8, CACNB3, SOX6, UBL5P2, RP5-1174J21.2, PHKG2

Gene list: ZNF582 human tf ARCHS4 coexpression
